Structure: heart (part 6 of 12)
Species: Mus musculus
Database: Alliance of Genome Resources curated wild-type expression
Identifier: EMAPA:16105
Parent terms: is a organ; part of cardiovascular system; part of heart and pericardium
Child terms with annotated genes: cardiogenic plate (55); heart mesentery (34); primitive heart tube (579); sinus venosus (91); bulbus cordis (61); common atrial chamber (143); outflow tract (396); primitive ventricle (321); atrioventricular canal (202); heart atrium (1369); bulboventricular groove (4); endocardial cushion (222); heart ventricle (1559); bulboventricular region (14); bulbar cushion (11); endocardial tissue (62); heart valve (393); aortic sinus (1); endocardial tube (77); endocardial lining (261); cardiac jelly (12); cardiac muscle tissue (631); coronary vascular plexus (6); heart blood vessel (71); heart septum (148); impulse conducting system (40); heart mesenchyme (37); cardiac fibrous skeleton (1); cardiac interstitium (8); heart valve primordium (9); heart endothelium (29); secondary heart field (74); heart apex (21); primary heart field (14); heart trabecula (119); atrioventricular sulcus (10)
Aspect: anatomical structure
Further genes annotated only to more specific terms: 370

Genes expressed here, continued:
- Il6: (TS26, RT-PCR) PMID:35159350; (TS24, RT-PCR) PMID:35159350; 5 more
- Il6ra: (TS26, RT-PCR) PMID:27694478; (TS27, RT-PCR) PMID:27694478
- Il6st: (TS28, knock-in reporter) PMID:24194600
- Ilk: (TS28, knock-in reporter) PMID:24194600; (TS28, RT-PCR)
- Impa1: (TS28, western) PMID:23205734
- Impa2: (TS28, western) PMID:23205734; (TS22, RNA in situ) PMID:14681479
- Impact: (TS22, RT-PCR) PMID:20168089; (TS28, northern) PMID:9256468; 1 more
- Impdh2: (TS22, RNA in situ) PMID:14681479
- Inafm2: (TS21, RNA in situ) PMID:41650465; (TS17, RNA in situ) PMID:41650465; 2 more
- Incenp: (TS24, RT-PCR) PMID:20833366
- Inf2: (TS28, RT-PCR) PMID:26272686
- Ing1: (TS28, northern) PMID:10542254
- Ing2: (TS28, knock-in reporter) PMID:24194600
- Inha: (TS17, RT-PCR) PMID:1330789
- Inhba: (TS22, northern) PMID:9707328; (TS19, northern) PMID:9707328; 10 more
- Inhbb: (TS22, northern) PMID:9707328; (TS19, RT-PCR) PMID:9707328; 7 more
- Inka1: (TS13, knock-in reporter) PMID:20175189
- Inka2: (TS28, northern) PMID:26292052
- Inmt: (TS22, RNA in situ) PMID:14681479
- Ino80 (INO80 complex subunit): (TS28, northern) PMID:26975355; (TS27, RT-PCR) PMID:38152931; 4 more
- Ino80d: (TS28, knock-in reporter) PMID:24194600
- Inpp4a: (TS28, RT-PCR) PMID:17540781
- Inpp4b (inositol polyphosphate-4-phosphatase, type II): (TS22, RNA in situ) PMID:14681479
- Inpp5a: (TS21, knock-in reporter) PMID:26051944; (TS28, RT-PCR) PMID:26051944
- Inpp5b: (TS28, northern) PMID:9593760
- Inpp5f: (TS28, northern) PMID:15964807
- Inppl1: (TS28, RT-PCR) PMID:10610720; (TS23, RT-PCR) PMID:10610720
- Ins2: (TS20, RT-PCR) PMID:23747309; (TS17, RT-PCR) PMID:23747309; 4 more
- Insl5: (TS28, RT-PCR) PMID:27069866
- Insl6: (TS28, RT-PCR) PMID:19520787
- Insm1: (TS16, RT-PCR) PMID:15778864
- Insm2: (TS28, northern) PMID:21343251; (TS17, RNA in situ) PMID:20059953
- Insr: (TS13, RT-PCR) PMID:23747309; (TS17, RT-PCR) PMID:23747309; 10 more
- Ints10 (integrator complex subunit 10): (TS28, knock-in reporter) PMID:24194600
- Ints12: (TS28, knock-in reporter) PMID:24194600
- Intu: (TS28, western) PMID:20067783
- Invs: (TS23, RNA in situ) PMID:21267068; (TS28, northern) PMID:9771707
- Ip6k1: (TS22, RNA in situ) PMID:14681479
- Ip6k2: (TS22, RNA in situ) PMID:14681479
- Ipo8: (TS28, knock-in reporter) PMID:24194600
- Ipp: (TS28, knock-in reporter) PMID:24194600
- Ippk: (TS22, RNA in situ) PMID:14681479; (TS14, knock-in reporter) PMID:15939868; 1 more
- Iqgap1: (TS24, RNA in situ) PMID:15457341; (TS22, RNA in situ) PMID:15457341; 7 more
- Iqgap2: (TS16, RNA in situ) PMID:15457341; (TS18, RNA in situ) PMID:15457341; 7 more
- Irak1: (TS28, northern) PMID:8663605
- Irak1bp1: (TS28, northern) PMID:11096118
- Ireb2: (TS28, RT-PCR) PMID:23135277
- Irf2: (TS17, RNA in situ) PMID:20059953
- Irf6 (interferon regulatory factor 6): (TS28, RT-PCR) PMID:21574244
- Irf9: (TS28, RT-PCR)
- Irgm1: (TS28, RT-PCR)
- Irs1: (TS28, RT-PCR)
- Irs3: (TS28, northern) PMID:9348224
- Irs4: (TS28, RT-PCR) PMID:10067860; (TS28, RT-PCR) PMID:19164599; 1 more
- Irx1: (TS22, RNA in situ) PMID:14681479; (TS17, RNA in situ) PMID:11238910; 3 more
- Irx2: (TS17, RNA in situ) PMID:11238910; (TS27, RT-PCR) PMID:36773339; 3 more
- Irx3: (TS27, RT-PCR) PMID:36773339; (TS23, RT-PCR) PMID:36877136; 2 more
- Irx4: (TS28, RT-PCR) PMID:11238910; (TS17, RT-PCR) PMID:21071677; 9 more
- Irx5: (TS20, RNA in situ) PMID:11520674; (TS17, RNA in situ) PMID:11238910; 2 more
- Isca1: (TS28, knock-in reporter) PMID:24194600
- Isl1: (TS27, western) PMID:24147056; (TS18, immunohistochemistry) PMID:17947796; 20 more
- Ism1: (TS28, RT-PCR) PMID:24675886; (TS27, RT-PCR) PMID:24675886
- Ist1: (TS19, western) PMID:37573008; (TS17, western) PMID:37573008; 2 more
- Itch: (TS28, knock-in reporter) PMID:24194600
- Itga10 (integrin, alpha 10): (TS20, RT-PCR) PMID:25190801; (TS28, RT-PCR) PMID:11731273
- Itga2: (TS28, RT-PCR); (TS24, RNA in situ) PMID:7521231; 1 more
- Itga3: (TS28, RT-PCR); (TS22, RNA in situ) PMID:14681479
- Itga4: (TS15, RNA in situ) PMID:11118892; (TS28, RT-PCR); 3 more
- Itga5: (TS24, northern) PMID:8821033; (TS15, immunohistochemistry) PMID:9334279; 4 more
- Itga6: (TS19, RT-PCR) PMID:8573717; (TS13, immunohistochemistry) PMID:8573717; 8 more
- Itga7: (TS26, RT-PCR) PMID:19075228; (TS28, RT-PCR); 4 more
- Itga8: (TS28, RT-PCR) PMID:36347239
- Itgal: (TS21, RT-PCR) PMID:20069263
- Itgam: (TS21, RT-PCR) PMID:20069263; (TS28, immunohistochemistry) PMID:23499552
- Itgav: (TS15, immunohistochemistry) PMID:8930896
- Itgax: (TS21, RT-PCR) PMID:20069263
- Itgb1: (TS22, northern) PMID:8821033; (TS28, RT-PCR); 4 more
- Itgb2 (integrin beta 2): (TS21, RT-PCR) PMID:20069263; (TS17, RNA in situ) PMID:12466854; 2 more
- Itgb3: (TS12, RNA in situ) PMID:12761858; (TS24, northern) PMID:8821033; 2 more
- Itgb4: (TS28, RT-PCR)
- Itgb5: (TS20, RNA in situ) PMID:11936189; (TS24, northern) PMID:8821033; 3 more
- Itih4: (TS22, RT-PCR) PMID:9602042; (TS28, RT-PCR) PMID:15939374; 4 more
- Itln1 (intelectin 1 (galactofuranose binding)): (TS28, RT-PCR) PMID:15222482
- Itpa: (TS22, RNA in situ) PMID:14681479
- Itpr1: (TS20, RNA in situ) PMID:9986730; (TS28, western) PMID:25332179; 6 more
- Itpr2: (TS28, RT-PCR) PMID:11860456
- Itpr3: (TS28, RT-PCR) PMID:11860456
- Itsn1 (intersectin 1 (SH3 domain protein 1A)): (TS17, RNA in situ) PMID:12466854; (TS22, RNA in situ) PMID:14681479; 1 more
- Ivd: (TS28, RT-PCR) PMID:36927960; (TS22, RNA in situ) PMID:14681479; 1 more
- Iws1: (TS28, immunohistochemistry) PMID:30208029
- Jade1: (TS23, knock-in reporter) PMID:14612400
- Jag1: (TS21, RT-PCR) PMID:12244553; (TS17, RNA in situ) PMID:12244550; 17 more
- Jag2: (TS28, knock-in reporter) PMID:24194600; (TS28, northern) PMID:9315665; 2 more
- Jak1: (TS28, RT-PCR)
- Jak2: (TS28, RT-PCR)
- Jak3: (TS28, RT-PCR)
- Jam2: (TS28, knock-in reporter) PMID:24194600; (TS17, RNA in situ) PMID:12466854; 3 more
- Jam3 (junction adhesion molecule 3): (TS28, RT-PCR) PMID:16914739
- Jarid2: (TS22, northern) PMID:16900512; (TS15, RT-PCR) PMID:20549724; 2 more
- Jdp2: (TS28, northern) PMID:11231009
- Jmjd1c: (TS17, RNA in situ) PMID:20059953
- Jmjd6: (TS28, RT-PCR) PMID:18564434
- Josd2: (TS13, RNA in situ) PMID:18973680
- Jph1: (TS28, northern) PMID:10949023
- Jph2: (TS28, northern) PMID:10949023; (TS27, western) PMID:23715556; 4 more
- Jpt1: (TS28, northern) PMID:9271675
- Jtb: (TS19, RNA in situ) PMID:41155247; (TS20, RNA in situ) PMID:41155247; 1 more
- Jun: (TS17, RNA in situ) PMID:20059953; (TS28, RT-PCR); 3 more
- Junb: (TS28, RT-PCR) PMID:22431517; (TS28, knock-in reporter) PMID:24194600
- Jund: (TS28, RT-PCR)
- Jup: (TS27, RT-PCR) PMID:36877136; (TS28, western) PMID:8821035; 6 more
- Kank3: (TS28, RT-PCR) PMID:15112104
- Kap: (TS28, RT-PCR)
- Kars1: (TS22, RNA in situ) PMID:14681479
- Kat2a: (TS28, northern) PMID:9742083
- Kat2b: (TS15, RNA in situ) PMID:20059953; (TS28, northern) PMID:9742083
- Kat5: (TS28, northern) PMID:12036595; (TS28, northern) PMID:17517537; 1 more
- Kat6b: (TS28, northern) PMID:10821753
- Kat8: (TS28, northern) PMID:17517537
- Katna1: (TS28, RT-PCR) PMID:30448058
- Katnal1: (TS28, RT-PCR) PMID:22654668; (TS28, RT-PCR) PMID:30448058
- Katnb1: (TS13, knock-in reporter) PMID:28791777; (TS28, knock-in reporter) PMID:24194600; 1 more
- Kcmf1: (TS28, northern) PMID:12810064; (TS28, RT-PCR) PMID:18603407
- Kcna1: (TS28, RT-PCR) PMID:16985003; (TS25, RT-PCR) PMID:16985003; 1 more
- Kcna3: (TS28, RT-PCR) PMID:16985003; (TS27, RT-PCR) PMID:16985003; 1 more
- Kcna4 (potassium voltage-gated channel, shaker-related subfamily, member 4): (TS27, RT-PCR) PMID:16985003; (TS25, RT-PCR) PMID:16985003; 1 more
- Kcna5: (TS20, RT-PCR) PMID:16870172; (TS23, RT-PCR) PMID:15240882; 5 more
- Kcna6: (TS27, RT-PCR) PMID:16985003; (TS28, RT-PCR) PMID:16985003; 1 more
- Kcna7: (TS25, RT-PCR) PMID:16985003; (TS28, RT-PCR) PMID:16985003
- Kcnab1: (TS28, RT-PCR) PMID:16985003; (TS27, RT-PCR) PMID:16985003; 1 more
- Kcnab2: (TS28, RT-PCR) PMID:16985003; (TS27, RT-PCR) PMID:16985003; 1 more
- Kcnab3 (potassium voltage-gated channel, shaker-related subfamily, beta member 3): (TS25, RT-PCR) PMID:16985003; (TS28, RT-PCR) PMID:16985003; 1 more
- Kcnb1: (TS27, RT-PCR) PMID:16985003; (TS28, knock-in reporter) PMID:24194600; 4 more
- Kcnb2: (TS28, RT-PCR) PMID:18603407
- Kcnc1: (TS28, RT-PCR) PMID:18603407
- Kcnc2: (TS27, RT-PCR) PMID:16985003; (TS28, RT-PCR) PMID:16985003; 1 more
- Kcnd1: (TS28, RT-PCR) PMID:16985003; (TS25, RT-PCR) PMID:16985003; 1 more
- Kcnd2: (TS28, RT-PCR) PMID:16985003; (TS28, RT-PCR) PMID:22923619; 3 more
- Kcnd3: (TS28, RT-PCR) PMID:16985003; (TS27, RT-PCR) PMID:16985003; 1 more
- Kcne1: (TS22, RNA in situ) PMID:14681479; (TS13, knock-in reporter) PMID:12741710; 19 more
- Kcne2: (TS27, RT-PCR) PMID:16985003; (TS22, RNA in situ) PMID:14681479; 2 more
- Kcne3: (TS13, RNA in situ) PMID:11557234; (TS15, RNA in situ) PMID:11557234; 5 more
- Kcne4: (TS27, RT-PCR) PMID:16985003; (TS28, RT-PCR) PMID:16985003; 1 more
- Kcne5: (TS17, RNA in situ) PMID:10493825
- Kcnf1: (TS25, RT-PCR) PMID:16985003; (TS27, RT-PCR) PMID:16985003; 1 more
- Kcnh1: (TS25, RT-PCR) PMID:16985003; (TS28, RT-PCR); 2 more
- Kcnh2 (potassium voltage-gated channel, subfamily H (eag-related), member 2): (TS15, RNA in situ) PMID:11557234; (TS15, RNA in situ) PMID:14643686; 6 more
- Kcnip2: (TS28, RT-PCR) PMID:16985003; (TS28, RT-PCR) PMID:16112838; 1 more
- Kcnip3: (TS28, RT-PCR) PMID:16112838
- Kcnj1: (TS27, RT-PCR) PMID:16985003; (TS25, RT-PCR) PMID:16985003
- Kcnj10: (TS25, RT-PCR) PMID:16985003; (TS27, RT-PCR) PMID:16985003; 1 more
- Kcnj11: (TS27, RT-PCR) PMID:16985003; (TS25, RT-PCR) PMID:16985003; 1 more
- Kcnj12 (potassium inwardly-rectifying channel, subfamily J, member 12): (TS28, RT-PCR)
- Kcnj14: (TS27, RT-PCR) PMID:16985003; (TS25, RT-PCR) PMID:16985003
- Kcnj15: (TS25, RT-PCR) PMID:16985003; (TS17, RNA in situ) PMID:12466854; 3 more
- Kcnj16: (TS28, RT-PCR) PMID:16985003; (TS27, RT-PCR) PMID:16985003; 1 more
- Kcnj2: (TS25, RT-PCR) PMID:16985003; (TS27, RT-PCR) PMID:16985003; 2 more
- Kcnj3: (TS25, RT-PCR) PMID:16985003; (TS28, RT-PCR); 2 more
- Kcnj5: (TS28, northern) PMID:9073506; (TS27, RT-PCR) PMID:16985003; 3 more
- Kcnj8: (TS28, RT-PCR) PMID:16985003; (TS27, RT-PCR) PMID:16985003; 1 more
- Kcnk1: (TS28, RT-PCR) PMID:9559671
- Kcnk13: (TS27, RT-PCR) PMID:16985003; (TS28, RT-PCR) PMID:16985003; 1 more
- Kcnk2: (TS27, RT-PCR) PMID:16985003; (TS25, RT-PCR) PMID:16985003; 1 more
- Kcnk3: (TS25, RT-PCR) PMID:16985003; (TS27, RT-PCR) PMID:16985003; 1 more
- Kcnk5: (TS27, RT-PCR) PMID:16985003; (TS25, RT-PCR) PMID:16985003; 1 more
- Kcnk6 (potassium inwardly-rectifying channel, subfamily K, member 6): (TS27, RT-PCR) PMID:16985003; (TS28, RT-PCR) PMID:16985003; 1 more
- Kcnk7 (potassium channel, subfamily K, member 7): (TS28, RT-PCR) PMID:10206991
- Kcnma1: (TS27, RT-PCR) PMID:16985003; (TS25, RT-PCR) PMID:16985003; 3 more
- Kcnn1: (TS27, RT-PCR) PMID:16985003; (TS25, RT-PCR) PMID:16985003; 1 more
- Kcnn2 (potassium intermediate/small conductance calcium-activated channel, subfamily N, member 2): (TS27, RT-PCR) PMID:16985003; (TS28, RT-PCR) PMID:16985003
- Kcnn3: (TS28, RT-PCR) PMID:16985003; (TS25, RT-PCR) PMID:16985003; 1 more
- Kcnn4 (potassium intermediate/small conductance calcium-activated channel, subfamily N, member 4): (TS28, RT-PCR) PMID:16985003; (TS22, RNA in situ) PMID:14681479; 2 more
- Kcnq1: (TS25, RT-PCR) PMID:16985003; (TS20, northern) PMID:9467008; 26 more
- Kcnq1ot1: (TS27, RT-PCR) PMID:23028363; (TS20, RT-PCR) PMID:23028363; 2 more
- Kcnq4 (potassium voltage-gated channel, subfamily Q, member 4): (TS28, RT-PCR) PMID:16207888; (TS27, RT-PCR) PMID:16985003; 1 more
- Kcnq5: (TS28, RT-PCR) PMID:16985003; (TS25, RT-PCR) PMID:16985003; 1 more
- Kcns2: (TS27, RT-PCR) PMID:16985003; (TS25, RT-PCR) PMID:16985003
- Kcnv2: (TS25, RT-PCR) PMID:16985003; (TS28, RT-PCR) PMID:16985003; 1 more
- Kctd12: (TS28, northern) PMID:15357420
- Kctd5 (potassium channel tetramerisation domain containing 5): (TS13, RNA in situ); (TS13, RNA in situ) PMID:42093611; 3 more
- Kdg4: (TS28, RT-PCR) PMID:32987154
- Kdm1a: (TS27, RT-PCR) PMID:35856020; (TS22, western) PMID:35856020; 12 more
- Kdm3a: (TS17, western) PMID:40468068
- Kdm4b: (TS17, RNA in situ) PMID:20059953
- Kdm5b: (TS28, RT-PCR) PMID:17302988
- Kdm5c: (TS27, RT-PCR) PMID:8872478; (TS28, northern) PMID:12023983; 1 more
- Kdm5d: (TS26, RT-PCR) PMID:24105479; (TS28, RT-PCR) PMID:12023983; 5 more
- Kdm6a: (TS28, northern) PMID:9499428; (TS21, RT-PCR) PMID:9499428
- Kdm8: (TS17, knock-in reporter) PMID:22402282
- Kdr: (TS28, RT-PCR) PMID:17964124; (TS28, RT-PCR) PMID:29925004; 25 more
- Khdc1a (KH domain containing 1A): (TS28, RT-PCR) PMID:20668163; (TS28, western) PMID:20668163
- Khdc3: (TS28, northern) PMID:12787504
- Khdrbs3: (TS28, knock-in reporter) PMID:24194600
- Kidins220: (TS28, RT-PCR) PMID:26083449
- Kif11: (TS21, knock-in reporter) PMID:18474226; (TS22, RNA in situ) PMID:14681479; 2 more
- Kif14: (TS26, RT-PCR) PMID:27694478; (TS27, RT-PCR) PMID:27694478
- Kif15: (TS22, RNA in situ) PMID:14681479
- Kif1b: (TS27, RT-PCR) PMID:19075228; (TS28, northern) PMID:10571041; 4 more
- Kif21a: (TS28, knock-in reporter) PMID:24194600
- Kif26b: (TS28, knock-in reporter) PMID:24194600
- Kif27: (TS28, northern) PMID:16459297
- Kif2c: (TS20, knock-in reporter) PMID:24194600; (TS28, knock-in reporter) PMID:24194600
- Kif3a (kinesin family member 3A): (TS28, northern) PMID:7559760; (TS15, immunohistochemistry) PMID:10330409
- Kif3b: (TS28, northern) PMID:7559760; (TS28, western) PMID:7559760
- Kif4: (TS22, RNA in situ) PMID:14681479
- Kif5b: (TS22, RNA in situ) PMID:14681479
- Kifap3: (TS24, RT-PCR) PMID:20833366
- Kifc1: (TS22, RNA in situ) PMID:14681479; (TS28, RT-PCR) PMID:15112104
- Kifc3: (TS28, knock-in reporter) PMID:24194600
- Kifc5b: (TS22, RNA in situ) PMID:14681479
- Kin: (TS17, RNA in situ) PMID:20059953
- Kitl (kit ligand): (TS22, RNA in situ) PMID:14681479
- Klf10: (TS24, RT-PCR) PMID:20201061; (TS28, RT-PCR) PMID:20201061; 2 more
- Klf11 (Kruppel-like transcription factor 11): (TS27, RT-PCR) PMID:20201061; (TS24, RT-PCR) PMID:20201061; 2 more
- Klf13: (TS28, northern) PMID:10642511; (TS15, immunohistochemistry) PMID:17053787; 3 more
- Klf16: (TS24, RNA in situ) PMID:11744383; (TS20, RNA in situ) PMID:11744383
- Klf2: (TS24, RT-PCR) PMID:26517044; (TS28, northern) PMID:7565748; 1 more
- Klf3: (TS28, RT-PCR)
- Klf4: (TS27, immunohistochemistry) PMID:20439457; (TS28, RNase protection) PMID:10330488; 6 more
- Klf6: (TS20, RNA in situ) PMID:11472850; (TS17, RNA in situ) PMID:24146773; 4 more
- Klf7: (TS28, knock-in reporter) PMID:24194600
- Klhdc2: (TS28, knock-in reporter) PMID:24194600
- Klhdc7a: (TS28, knock-in reporter) PMID:24194600
- Klhdc8b: (TS14, RT-PCR) PMID:17286962; (TS16, RNA in situ) PMID:17286962
- Klhl3: (TS28, knock-in reporter) PMID:24194600
- Klhl30: (TS16, RNA in situ) PMID:18246200; (TS28, RT-PCR) PMID:31202927
- Klhl41: (TS28, RT-PCR) PMID:22562206; (TS28, RT-PCR) PMID:28826497
- Klk8: (TS15, RNA in situ) PMID:9487112; (TS20, RNA in situ) PMID:9487112; 4 more
- Kmt2d: (TS12, RT-PCR) PMID:26932671; (TS17, immunohistochemistry) PMID:26932671; 5 more
- Kmt2e: (TS22, RNA in situ) PMID:14681479
- Kmt5b: (TS28, northern) PMID:18676810
- Kmt5c: (TS28, northern) PMID:18676810
- Kncn: (TS28, northern) PMID:15855039
- Kpna1: (TS28, western) PMID:21479251; (TS28, RT-PCR) PMID:12034493; 1 more
- Kpna2: (TS28, RT-PCR); (TS22, RNA in situ) PMID:14681479
- Kpna3: (TS28, western) PMID:21479251
- Kpna4: (TS22, RNA in situ) PMID:14681479
- Kpna6: (TS28, western) PMID:21479251
- Kras: (TS19, RT-PCR) PMID:28117393; (TS27, RT-PCR) PMID:28117393; 8 more
- Kremen1: (TS28, northern) PMID:11267660; (TS23, RNA in situ) PMID:21267068; 2 more
- Kremen2: (TS28, RT-PCR) PMID:12421700
- Krit1: (TS17, RNA in situ) PMID:12204286; (TS17, RNA in situ) PMID:16455310; 2 more
- Krt42: (TS28, northern) PMID:12787504
- Krt8: (TS17, RT-PCR) PMID:21071677; (TS24, RT-PCR) PMID:17198697; 1 more
- Krtap11-1: (TS17, RNA in situ) PMID:12466854
- Krtap12-1: (TS17, RNA in situ) PMID:12466854
- Ksr1: (TS28, RT-PCR) PMID:12133899; (TS17, immunohistochemistry) PMID:12133899
- Kti12: (TS28, knock-in reporter) PMID:24194600
- Ktn1: (TS22, RT-PCR) PMID:19075228; (TS27, RT-PCR) PMID:19075228; 3 more
- L1cam: (TS22, RNA in situ) PMID:14681479; (TS23, RNA in situ) PMID:21267068
- L2hgdh: (TS22, RNA in situ) PMID:14681479
- L3mbtl2 (L3MBTL2 polycomb repressive complex 1 subunit): (TS28, northern) PMID:14597177; (TS28, northern) PMID:22770845
- Lactb: (TS28, RT-PCR) PMID:32987154
- Lalba: (TS22, RNA in situ) PMID:14681479
- Lama1: (TS13, immunohistochemistry) PMID:8573717
- Lama2: (TS27, northern) PMID:7795883
- Lama4: (TS28, RT-PCR) PMID:36347239
- Lama5: (TS28, RT-PCR) PMID:36347239
- Lamb1: (TS20, northern) PMID:8359228; (TS28, northern) PMID:7898049
- Lamb3: (TS28, RT-PCR); (TS28, RT-PCR) PMID:36347239
- Lamc1: (TS28, RT-PCR) PMID:36347239; (TS20, northern) PMID:8359228; 1 more
- Lamc2: (TS28, RT-PCR) PMID:10805082; (TS28, RT-PCR) PMID:36347239
- Lamp1: (TS28, immunohistochemistry) PMID:28973536
- Lamtor1: (TS28, northern) PMID:19177150
- Lancl1: (TS22, RNA in situ) PMID:14681479
- Lap3 (leucine aminopeptidase 3): (TS22, RNA in situ) PMID:14681479
- Laptm4a: (TS28, RT-PCR)
- Laptm5: (TS28, RT-PCR); (TS18, northern) PMID:8661146
- Larp7: (TS28, RT-PCR) PMID:8842733; (TS25, western) PMID:41667032; 4 more
- Lars1: (TS22, RNA in situ) PMID:14681479
- Lasp1: (TS28, northern) PMID:9511759
- Lat2 (linker for activation of T cells family, member 2): (TS28, RT-PCR) PMID:11003705
- Lats2: (TS28, knock-in reporter); (TS28, RT-PCR)
- Lbh: (TS28, northern) PMID:11336496; (TS28, RNA in situ) PMID:11336496; 1 more
- Lbr: (TS28, northern) PMID:18621876
- Lbx1: (TS21, knock-in reporter) PMID:12522123; (TS18, RNA in situ) PMID:12522123; 1 more
- Lca5: (TS28, RT-PCR) PMID:12466854; (TS17, RNA in situ) PMID:12466854
- Lcat: (TS22, RNA in situ) PMID:14681479; (TS28, RT-PCR) PMID:15939374
- Lck (lck proto-oncogene, Src family tyrosine kinase): (TS14, immunohistochemistry)
- Lclat1: (TS22, RNA in situ) PMID:20503378; (TS28, RT-PCR) PMID:17675553; 4 more
- Lcn2: (TS28, northern) PMID:7545679
- Lcp1: (TS21, RT-PCR) PMID:17198697; (TS24, RT-PCR) PMID:17198697
- Ldb1: (TS28, northern) PMID:8918878
- Ldb2: (TS15, RNA in situ) PMID:20059953
- Ldb3 (LIM domain binding 3): (TS24, western) PMID:12499364; (TS28, RT-PCR) PMID:12499364; 16 more
- Ldha (lactate dehydrogenase A): (TS27, RT-PCR) PMID:27694478; (TS27, western) PMID:38266827; 6 more
- Ldhb: (TS22, RNA in situ) PMID:14681479
- Ldhc: (TS22, RNA in situ) PMID:14681479
- Ldlr: (TS28, RT-PCR) PMID:15265030; (TS28, northern) PMID:8013374
- Lef1 (lymphoid enhancer binding factor 1): (TS21, RT-PCR) PMID:17198697; (TS24, RT-PCR) PMID:17198697; 2 more
- Lemd2 (LEM domain containing 2): (TS24, western) PMID:37067297; (TS22, RT-PCR) PMID:37067297; 3 more
- Leng9: (TS23, RNA in situ) PMID:21267068
- Leo1: (TS17, RNA in situ) PMID:31940751
- Lep: (TS28, RT-PCR)
- Lepr: (TS28, RT-PCR); (TS28, northern) PMID:8616721
- Leprotl1: (TS28, knock-in reporter) PMID:24194600
- Lgals3bp: (TS28, RT-PCR)
- Lgals4 (lectin, galactose binding, soluble 4): (TS28, RT-PCR) PMID:16786157
- Lgals6: (TS28, RT-PCR) PMID:16786157
- Lgals9: (TS25, northern) PMID:9153289; (TS21, northern) PMID:9153289; 5 more
- Lgr4: (TS24, RT-PCR) PMID:29859889; (TS21, RNA in situ) PMID:29859889; 6 more
- Lgr5: (TS21, RNA in situ) PMID:29859889; (TS21, RT-PCR) PMID:29859889
- Lgr6: (TS21, RT-PCR) PMID:29859889
- Lhb: (TS28, RT-PCR)
- Lhfpl1: (TS28, RT-PCR) PMID:26964900
- Lhfpl2: (TS28, RT-PCR) PMID:26964900
- Lhfpl4: (TS28, RT-PCR) PMID:26964900
- Lhfpl5: (TS28, RT-PCR) PMID:26964900
- Lhfpl6: (TS28, RT-PCR) PMID:26964900
- Lhx1: (TS15, knock-in reporter) PMID:26494787; (TS13, knock-in reporter) PMID:26494787; 2 more
- Lhx2 (LIM homeobox protein 2): (TS21, RT-PCR) PMID:18577233; (TS15, RNA in situ) PMID:10518547
- Lhx3: (TS22, RNA in situ) PMID:14681479
- Lhx4: (TS22, RNA in situ) PMID:14681479
- Lhx6: (TS22, RNA in situ) PMID:14681479
- Lhx9: (TS19, immunohistochemistry) PMID:18577233; (TS20, immunohistochemistry) PMID:18577233; 9 more
- Lif: (TS28, RNase protection) PMID:10202003; (TS28, RNase protection) PMID:7689430; 4 more
- Lifr: (TS28, knock-in reporter) PMID:24194600; (TS28, northern) PMID:7901054; 2 more
- Lig1: (TS27, RT-PCR) PMID:27694478; (TS26, RT-PCR) PMID:27694478; 1 more
- Lig3 (ligase III, DNA, ATP-dependent): (TS28, RT-PCR) PMID:12383505
- Lima1: (TS28, RT-PCR) PMID:11179679; (TS28, knock-in reporter) PMID:24194600
- Limch1: (TS28, knock-in reporter) PMID:24194600
- Limk1 (LIM domain kinase 1): (TS12, RNA in situ) PMID:8541208; (TS28, RT-PCR); 6 more
- Limk2: (TS28, immunohistochemistry) PMID:16399995; (TS28, western) PMID:16399995; 1 more
- Lims1 (LIM and senescent cell antigen-like domains 1): (TS23, RNA in situ) PMID:21267068; (TS28, northern) PMID:12651156
- Lims2: (TS28, northern) PMID:12651156; (TS15, RNA in situ) PMID:25336743
- Lin28b: (TS28, knock-in reporter) PMID:24194600
- Lingo3: (TS28, northern) PMID:18297755
- Lipa: (TS28, northern) PMID:8725147
- Lipe: (TS28, RT-PCR) PMID:36927960
- Lipg: (TS28, northern) PMID:10318835; (TS28, RT-PCR) PMID:15576837
- Litaf: (TS28, northern) PMID:15025820
- Lix1: (TS22, RNA in situ) PMID:14681479
- Llgl1: (TS22, RNA in situ) PMID:14681479
- Llgl2: (TS28, knock-in reporter) PMID:24194600
- Lmbr1: (TS28, northern) PMID:10945466; (TS28, RT-PCR)
- Lmbr1l: (TS28, knock-in reporter); (TS28, RT-PCR)
- Lmcd1: (TS17, RNA in situ) PMID:14516664
- Lmf1: (TS15, RNA in situ) PMID:25302068; (TS28, RT-PCR) PMID:25302068
- Lmna: (TS18, knock-in reporter) PMID:21818413; (TS24, western) PMID:37067297; 1 more
- Lmnb1: (TS24, western) PMID:37067297; (TS28, RT-PCR); 1 more
- Lmo1: (TS22, RNA in situ) PMID:14681479
- Lmo2: (TS22, RNA in situ) PMID:14681479; (TS28, northern) PMID:9736723
- Lmo4: (TS28, northern) PMID:9840944; (TS28, northern) PMID:9736723; 1 more
- Lmo7: (TS17, RNA in situ) PMID:19035355; (TS19, RNA in situ) PMID:19035355; 2 more
- Lmod1: (TS20, immunohistochemistry) PMID:22157009; (TS15, immunohistochemistry) PMID:22157009; 2 more
- Lmod2: (TS17, knock-in reporter) PMID:26487682; (TS28, RT-PCR) PMID:22157009; 2 more
- Lmod3: (TS28, RT-PCR) PMID:22157009; (TS26, RT-PCR) PMID:39682078
- Lnx1: (TS28, northern) PMID:9535908
- Lnx2 (ligand of numb-protein X 2): (TS28, northern) PMID:11922143; (TS28, RT-PCR) PMID:36674899
- Lonp1: (TS19, western) PMID:35237793; (TS20, RT-PCR) PMID:35237793; 5 more
- Loricrin: (TS21, RNA in situ) PMID:41155247
- Lox: (TS18, RT-PCR) PMID:12524683; (TS22, RNA in situ) PMID:14681479; 2 more
- Loxl3: (TS22, immunohistochemistry) PMID:26307084
- Lpar1: (TS28, northern) PMID:11443127; (TS28, northern) PMID:11313151; 2 more
- Lpar3 (lysophosphatidic acid receptor 3): (TS17, RNA in situ) PMID:18924241; (TS20, RNA in situ) PMID:18924241; 6 more
- Lpar5: (TS28, northern) PMID:16774927
- Lpar6: (TS28, knock-in reporter) PMID:24194600
- Lpcat3: (TS26, RT-PCR) PMID:25898003
- Lpl: (TS28, northern) PMID:8013374; (TS22, RNA in situ) PMID:14681479; 2 more
- Lpp: (TS28, knock-in reporter) PMID:24194600; (TS28, western) PMID:19111675; 3 more
- Lrch1: (TS28, knock-in reporter) PMID:24194600
- Lrfn3: (TS17, RNA in situ) PMID:18848646
- Lrig1: (TS22, RNA in situ) PMID:14681479
- Lrig2: (TS25, RT-PCR) PMID:25145936
- Lrp1: (TS28, northern) PMID:8013374; (TS28, RT-PCR) PMID:15963947; 1 more
- Lrp10: (TS28, northern) PMID:11123907
- Lrp4: (TS26, RT-PCR) PMID:30352686; (TS28, RT-PCR) PMID:16434236
- Lrp5: (TS28, RT-PCR); (TS28, northern) PMID:10049586; 2 more
- Lrp6: (TS28, RT-PCR) PMID:15265030
- Lrpprc: (TS28, northern) PMID:12071956
- Lrrc10: (TS28, immunohistochemistry) PMID:17626279; (TS27, northern) PMID:17626279; 17 more
- Lrrc10b: (TS28, RT-PCR) PMID:15830381
- Lrrc14 (leucine rich repeat containing 14): (TS28, northern) PMID:19720120
- Lrrc3: (TS28, RT-PCR) PMID:12466854; (TS17, RNA in situ) PMID:12466854; 1 more
- Lrrc32: (TS28, northern) PMID:8840187; (TS23, northern) PMID:8840187
- Lrrc49: (TS28, knock-in reporter) PMID:24194600
- Lrrc4b: (TS17, RNA in situ) PMID:18848646
- Lrrc58: (TS26, western) PMID:41213800; (TS26, RT-PCR) PMID:41213800
- Lrrc8a: (TS28, knock-in reporter) PMID:24194600
- Lrrfip1: (TS28, RT-PCR) PMID:28077597; (TS28, RT-PCR) PMID:26586428; 1 more
- Lrrk1: (TS21, RT-PCR) PMID:18045479; (TS23, RT-PCR) PMID:18045479; 5 more
- Lrrk2: (TS23, RNA in situ) PMID:23675505; (TS28, northern) PMID:18045479; 7 more
- Lsamp: (TS22, RNA in situ) PMID:14681479
- Lsm1: (TS28, knock-in reporter) PMID:24194600
- Lsm14b: (TS28, RT-PCR) PMID:37889087
- Lsp1: (TS22, RNA in situ) PMID:26411676
- Lsr: (TS28, RT-PCR) PMID:15265030
- Lss (lanosterol synthase): (TS22, RNA in situ) PMID:14681479; (TS17, RNA in situ) PMID:12466854; 1 more
- Lta4h: (TS28, knock-in reporter) PMID:24194600; (TS22, RNA in situ) PMID:14681479
- Ltb (lymphotoxin B): (TS28, northern) PMID:7846035
- Ltbp1: (TS22, knock-in reporter) PMID:21181942; (TS15, immunohistochemistry) PMID:9008713; 4 more
- Ltbp3: (TS14, RNA in situ) PMID:7730318
- Ltbr (lymphotoxin B receptor): (TS28, northern) PMID:8586432; (TS28, RT-PCR)
- Ltf: (TS28, RT-PCR) PMID:15222482
- Ltn1: (TS17, RNA in situ) PMID:12466854; (TS28, RT-PCR) PMID:12466854
- Luc7l: (TS28, RT-PCR) PMID:15474286; (TS28, northern) PMID:15474286
- Lum: (TS28, knock-in reporter) PMID:24194600; (TS17, RNA in situ) PMID:26238476
- Luzp1: (TS26, western) PMID:18801334; (TS28, western) PMID:18801334; 1 more
- Lvrn (laeverin): (TS28, RT-PCR) PMID:30745494
- Ly6e (lymphocyte antigen 6 family member E): (TS28, RT-PCR) PMID:28679758; (TS21, RT-PCR) PMID:11784869; 1 more
- Ly6k: (TS28, RT-PCR) PMID:20920470
- Ly96: (TS28, northern) PMID:10891475
- Lyl1: (TS23, RNA in situ) PMID:21267068
- Lyn: (TS28, RT-PCR)
- Lypd1: (TS24, RT-PCR) PMID:36963497
- Lypla1: (TS28, knock-in reporter) PMID:24194600
- Lyve1: (TS23, immunohistochemistry) PMID:18816838; (TS23, immunohistochemistry) PMID:22753134; 14 more
- Lztr1: (TS17, RT-PCR) PMID:25658046
- Macf1: (TS28, northern) PMID:8954775; (TS22, RNA in situ) PMID:11514586
- Macir (macrophage immunometabolism regulator): (TS28, knock-in reporter) PMID:24194600
- Macrod2: (TS26, RT-PCR) PMID:17586838; (TS28, RT-PCR) PMID:30619475
- Macroh2a1 (macroH2A.1 histone): (TS22, RT-PCR) PMID:19075228; (TS28, RT-PCR) PMID:19075228; 3 more
- Mad2l2: (TS28, western) PMID:23463509; (TS28, northern) PMID:23463509; 2 more
- Maf (MAF bZIP transcription factor): (TS27, northern) PMID:12381733
- Mafb: (TS28, RT-PCR) PMID:19164599; (TS22, RT-PCR) PMID:19164599; 1 more
- Maff: (TS28, RT-PCR) PMID:10409670
- Mafg (Maf bZIP transcription factor G): (TS25, RT-PCR) PMID:11025215; (TS21, RT-PCR) PMID:11025215; 1 more
- Mafk: (TS28, northern) PMID:7706310; (TS28, RT-PCR) PMID:10409670; 2 more
- Mag: (TS28, RT-PCR)
- Magea10: (TS22, RT-PCR); (TS26, RT-PCR)
- Magea2 (MAGE family member A2): (TS26, RT-PCR); (TS17, RT-PCR); 1 more
- Magea4: (TS22, RT-PCR); (TS17, RT-PCR); 1 more
- Magea6: (TS22, RT-PCR); (TS26, RT-PCR); 1 more
- Magea8: (TS22, RT-PCR); (TS17, RT-PCR); 1 more
- Mageb1: (TS17, RT-PCR); (TS22, RT-PCR); 1 more
- Mageb16: (TS26, RT-PCR); (TS17, RT-PCR); 1 more
- Mageb18: (TS26, RT-PCR); (TS22, RT-PCR)
- Mageb3: (TS17, RT-PCR); (TS26, RT-PCR); 1 more
- Mageb4: (TS26, RT-PCR); (TS17, RT-PCR); 2 more
- Maged1 (MAGE family member D1): (TS22, RT-PCR); (TS22, RT-PCR) PMID:12204258; 10 more
- Maged2: (TS26, RT-PCR); (TS28, RT-PCR); 2 more
- Magee1: (TS22, RT-PCR); (TS26, RT-PCR); 2 more
- Magee2: (TS22, RT-PCR); (TS28, RT-PCR); 2 more
- Mageh1: (TS22, RNA in situ) PMID:14681479; (TS28, RT-PCR); 3 more
- Magel2: (TS27, RT-PCR) PMID:10556298; (TS28, RT-PCR); 3 more
- Magi1: (TS28, northern) PMID:9395497
- Magi3: (TS28, RT-PCR) PMID:15652357
- Majin: (TS28, RT-PCR) PMID:34326397
- Mak: (TS24, RNA in situ) PMID:15226823
- Malat1: (TS28, RNA in situ) PMID:22718948; (TS28, RT-PCR) PMID:28819115; 1 more
- Mamdc2: (TS28, RT-PCR) PMID:31202927
- Maml3: (TS17, RNA in situ) PMID:26238476
- Man1a: (TS28, northern) PMID:17121831
- Man1a2: (TS26, RT-PCR) PMID:27775065; (TS22, RNA in situ) PMID:14681479; 1 more
- Man1c1: (TS28, northern) PMID:17121831
- Man2b1: (TS22, RNA in situ) PMID:14681479
- Manba: (TS22, RNA in situ) PMID:14681479
- Manf (mesencephalic astrocyte-derived neurotrophic factor): (TS28, northern) PMID:18718866; (TS28, western) PMID:18718866; 1 more
- Map1lc3a: (TS22, immunohistochemistry) PMID:30428088; (TS27, western) PMID:25505152; 1 more
- Map1lc3b: (TS28, RT-PCR) PMID:21185285; (TS26, western) PMID:21185285; 8 more
- Map2: (TS26, RT-PCR) PMID:19075228; (TS27, RT-PCR) PMID:19075228; 2 more
- Map2k1 (mitogen-activated protein kinase kinase 1): (TS22, western) PMID:9149902; (TS28, western) PMID:9149902
- Map2k2: (TS22, western) PMID:9149902; (TS22, RNA in situ) PMID:14681479; 2 more
- Map2k3: (TS22, RNA in situ) PMID:14681479
- Map2k4: (TS28, northern) PMID:7997269; (TS17, RNA in situ) PMID:9876179
- Map2k6: (TS28, RT-PCR)
- Map2k7: (TS17, RNA in situ) PMID:9405446; (TS28, northern) PMID:9405446; 2 more
- Map3k1: (TS28, RT-PCR)
- Map3k10: (TS28, knock-in reporter) PMID:24194600
- Map3k12: (TS22, RNA in situ) PMID:14681479
- Map3k14: (TS22, RNA in situ) PMID:14681479
- Map3k2: (TS22, RNA in situ) PMID:14681479
- Map3k20: (TS15, RNA in situ) PMID:26755636; (TS19, RNA in situ) PMID:26755636; 1 more
- Map3k3: (TS17, RT-PCR) PMID:19008476; (TS22, RT-PCR) PMID:19008476; 2 more
- Map3k5: (TS22, RNA in situ) PMID:17602894; (TS22, RNA in situ) PMID:14681479; 5 more
- Map3k6: (TS27, RT-PCR) PMID:26979619; (TS24, RT-PCR) PMID:26979619; 2 more
- Map3k7 (mitogen-activated protein kinase kinase kinase 7): (TS28, knock-in reporter) PMID:24194600; (TS24, RT-PCR) PMID:40602408; 3 more
- Map3k7cl: (TS28, RT-PCR) PMID:12466854; (TS17, RNA in situ) PMID:12466854; 3 more
- Map4: (TS28, northern) PMID:9626500; (TS28, northern) PMID:8631255
